# WP_GENES_TARGETED_BY_MIRNAS_IN_ADIPOCYTES

Organism: Homo sapiens
Source: MSigDB 2026.2.Hs, WikiPathways

Genes targeted by miRNAs in adipocytes

Members (13):
- ERG (ETS transcription factor ERG)
- GJA1 (gap junction protein alpha 1)
- HAND2 (heart and neural crest derivatives expressed 2)
- HCN2 (hyperpolarization activated cyclic nucleotide gated potassium and sodium channel 2)
- HCN4 (hyperpolarization activated cyclic nucleotide gated potassium channel 4)
- HDAC4 (histone deacetylase 4)
- IGF1 (insulin like growth factor 1)
- KCNE1 (potassium voltage-gated channel subfamily E regulatory subunit 1)
- KCNJ2 (potassium inwardly rectifying channel subfamily J member 2)
- KCNQ1 (potassium voltage-gated channel subfamily Q member 1)
- PTBP2 (polypyrimidine tract binding protein 2)
- SRF (serum response factor)
- TMSB4X (thymosin beta 4 X-linked)

Exact source: WP1992
